Organism: Homo sapiens
Source: Harmonizome dataset InterPro Predicted Protein Domain Annotations
Set type: protein domain
Association: protein-protein domain associations by sequence similarity to domain signatures
Measurement: association by computational motif search

Genes (12):
EIF3H PSMD7 MPND STAMBPL1 EIF3F PSMD14 STAMBP COPS5 PRPF8 BRCC3 COPS6 MYSM1

Set: JAB1/MPN/MOV34 metalloenzyme domain
Link: https://www.ebi.ac.uk/interpro/entry/IPR000555
